# Minimal Brain Dysfunction

Organism: Homo sapiens
Source: DisGeNET, all sources
Class: Mental or Behavioral Dysfunction

Score 0.3 or more (22):
STS CHRNA4 CHRNB2 CNR1 COMT DRD2 DRD4 DRD5 FGD1 GRM1 GRM5 GRM7 GRM8 PTPRD SLC6A3 TACR1 CIC ADGRL3 GIT1 CALY AS3MT TPH2

UMLS: C1321905
